# glutamine family amino acid metabolic process (GO:0009064)

Organism: Homo sapiens
Source: miEAA, GO Annotations indirect mature

microRNAs (35):
- hsa-miR-6857-5p
- hsa-miR-636
- hsa-miR-513b-5p
- hsa-miR-520h
- hsa-miR-181b-3p
- hsa-miR-4758-3p
- hsa-miR-5699-5p
- hsa-miR-4450
- hsa-miR-4420
- hsa-miR-221-5p
- hsa-miR-192-5p
- hsa-miR-6895-3p
- hsa-miR-4480
- hsa-miR-3691-3p
- hsa-miR-181b-2-3p
- hsa-miR-6818-3p
- hsa-miR-8089
- hsa-miR-8066
- hsa-miR-3973
- hsa-miR-6791-5p
- hsa-miR-4700-5p
- hsa-miR-215-5p
- hsa-miR-1306-5p
- hsa-miR-520g-3p
- hsa-miR-593-5p
- hsa-miR-520f-5p
- hsa-miR-8073
- hsa-miR-4323
- hsa-miR-3184-3p
- hsa-miR-218-5p
- hsa-miR-593-3p
- hsa-miR-4667-5p
- hsa-miR-4308
- hsa-miR-653-3p
- hsa-miR-4292
